Organism: Canis lupus familiaris
Source: Gene Ontology annotations
Aspect: biological process
Evidence codes: IEA electronic annotation

Genes annotated directly: involved in, IEA (8):
- HAS2 (hyaluronan synthase 2)
- IQGAP1 (IQ motif containing GTPase activating protein 1)
- MARS1 (methionyl-tRNA synthetase 1)
- MTSS2 (MTSS I-BAR domain containing 2)
- PDGFRB (platelet derived growth factor receptor beta)
- PDGFRL (platelet derived growth factor receptor like)
- SYAP1 (synapse associated protein 1)
- TLR4 (toll like receptor 4)

GO term: cellular response to platelet-derived growth factor stimulus
Any process that results in a change in state or activity of a cell (in terms of movement, secretion, enzyme production, gene expression, etc.) as a result of a platelet-derived growth factor stimulus.
Identifier: GO:0036120
Synonyms: cellular response to PDGF stimulus
Parent terms: is a response to platelet-derived growth factor; is a cellular response to growth factor stimulus
